# adult medial antennal lobe tract

Organism: Drosophila melanogaster
Source: FlyBase phenotype annotations (phenotypic class, or the anatomical structure affected)

A tract of about 200 axons that emerges from the posterior dorsomedial area of the antennal lobe (dorsomedial root), the same root as the mediolateral antennal lobe tract (mlALT) and transverse antennal lobe tract (tALT). It runs dorsoposteriorly along the posterior surface of the fan-shaped body, turns laterally in front of the protocerebral bridge, passes in front of the mushroom body calyx and terminates in the lateral horn. It contains axons of antennal lobe projection neurons, some of which terminate in the main calyx and dorsal accessory calyx (Yagi et al., 2016). It demarcates the boundaries of the lateral accessory lobe (medial region), vest (superior region), epaulette (medial region), fan-shaped body (lateral region), gorget (superior region), inferior clamp (lateral and superior-lateral regions), inferior bridge (superior-lateral region), antler (lateral region), superior clamp (posterior-superior region), mushroom body calyx (anterior region) and superior lateral protocerebrum (inferior region). It contains fibers from the BAlc (ALl1), BAlp4 (ALlv1), BAmv3 (ALad1) and DPMpm1 (DM2) lineages (Lovick et al., 2013).

Genes whose perturbation gives this phenotype (1):
- N (Notch): N<55e11> PMID:20148759

Identifier: FBbt:00003985
Synonyms: AGT; antenno-glomerular tract; iACT; inner antenno-cerebral tract; inner antennocerebral tract; inner antennocommissural tract
Parent terms: is a adult antennal lobe tract; part of adult cerebral ganglion
